positive regulation of vesicle fusion
Xenopus tropicalis, Gene Ontology annotations

Any process that activates or increases the frequency, rate or extent of vesicle fusion.

Identifier: GO:0031340
Synonyms: up regulation of vesicle fusion; up-regulation of vesicle fusion; upregulation of vesicle fusion
Parent terms: is a positive regulation of organelle organization; is a regulation of vesicle fusion; is a positive regulation of transport
Regulates: positively regulates vesicle fusion
Child terms with annotated genes: positive regulation of synaptic vesicle fusion to presynaptic active zone membrane (14)
Aspect: biological process
Evidence codes: IBA biological aspect of ancestor; IEA electronic annotation; ISS sequence or structural similarity

Genes annotated directly (3):
- syt3 (synaptotagmin 3): involved in, IBA
- syt9 (synaptotagmin 9): involved in, IBA
- c2cd5 (C2 calcium-dependent domain containing 5): acts upstream of or within, ISS; IEA | involved in, IBA

Further genes annotated to more specific terms (14):
LOC100497338 syt5 syt4 LOC100496796 doc2a rph3al syt11 syt7 syt1 syt13 rph3a doc2b syt8 syt2
